Organism: Arabidopsis thaliana
Source: Gene Ontology annotations
Aspect: molecular function
Evidence codes: IBA biological aspect of ancestor; IDA direct assay; IEA electronic annotation; ISS sequence or structural similarity

Genes annotated directly (6):
- NIA2 (nitrate reductase 2): enables, ISS; IBA
- NIA1 (nitrate reductase 1): enables, ISS; IBA
- CRY1 (cryptochrome 1): enables, IDA PMID:17073458; IBA; IEA
- AT3G56840 (FAD-dependent oxidoreductase family protein): enables, IDA PMID:26203119
- AT1G15140 (FAD/NAD(P)-binding oxidoreductase): enables, IDA PMID:28833218
- CRY2 (cryptochrome 2): enables, IDA PMID:17073458; IBA; IEA

Genes annotated directly: enables, IEA (68):
- AT5G05320 (FAD/NAD(P)-binding oxidoreductase family protein)
- ACX6 (acyl-CoA oxidase 6)
- AT4G20800 (FAD-binding Berberine family protein)
- MO1 (monooxygenase 1)
- CKX7 (cytokinin oxidase 7)
- AT5G44390 (FAD-binding Berberine family protein)
- AT4G38540 (FAD/NAD(P)-binding oxidoreductase family protein)
- GulLO6 (D-arabinono-1,4-lactone oxidase family protein)
- AT1G30730 (FAD-binding Berberine family protein)
- ERO1 (endoplasmic reticulum oxidoreductins 1)
- ABA1 (zeaxanthin epoxidase (ZEP) (ABA1))
- GulLO1 (D-arabinono-1,4-lactone oxidase family protein)
- AAO3 (abscisic aldehyde oxidase 3)
- AT5G44400 (FAD-binding Berberine family protein)
- AT1G30740 (FAD-binding Berberine family protein)
- AT5G44440 (FAD-binding Berberine family protein)
- AT3G24200 (FAD/NAD(P)-binding oxidoreductase family protein)
- CKX5 (cytokinin oxidase 5)
- ACX5 (acyl-CoA oxidase 5)
- AT4G20860 (FAD-binding Berberine family protein)
- AT4G20840 (FAD-binding Berberine family protein)
- ACX2 (acyl-CoA oxidase 2)
- ACX3 (acyl-CoA oxidase 3)
- XDH1 (xanthine dehydrogenase 1)
- AT1G26400 (FAD-binding Berberine family protein)
- AT4G20830 (FAD-binding Berberine family protein)
- EMB2421 (FAD/NAD(P)-binding oxidoreductase family protein)
- CTF2B (FAD/NAD(P)-binding oxidoreductase family protein)
- CKX3 (cytokinin oxidase 3)
- AT1G26390 (FAD-binding Berberine family protein)
- AT5G44410 (FAD-binding Berberine family protein)
- AT5G44380 (FAD-binding Berberine family protein)
- AT1G74470 (Pyridine nucleotide-disulfide oxidoreductase family protein)
- AT1G11770 (FAD-binding Berberine family protein)
- GLDH (L-galactono-1,4-lactone dehydrogenase)
- AT1G30760 (FAD-binding Berberine family protein)
- CKX2 (cytokinin oxidase 2)
- AO4 (aldehyde oxidase 4)
- GulLO2 (D-arabinono-1,4-lactone oxidase family protein)
- XDH2 (xanthine dehydrogenase 2)
- AAO2 (aldehyde oxidase 2)
- AT5G44360 (FAD-binding Berberine family protein)
- AT1G26380 (FAD-binding Berberine family protein)
- AT1G30710 (FAD-binding Berberine family protein)
- AT1G30720 (FAD-binding Berberine family protein)
- CKX4 (cytokinin oxidase 4)
- AT1G26420 (FAD-binding Berberine family protein)
- AT4G20820 (FAD-binding Berberine family protein)
- CKX1 (cytokinin oxidase/dehydrogenase 1)
- AT1G34575 (FAD-binding Berberine family protein)
- ERO2 (endoplasmic reticulum oxidoreductins 2)
- AT1G01980 (FAD-binding Berberine family protein)
- GulLO3 (D-arabinono-1,4-lactone oxidase family protein)
- AT2G34810 (FAD-binding Berberine family protein)
- D2HGDH (FAD-linked oxidases family protein)
- AT5G06580 (FAD-linked oxidases family protein)
- AT5G11330 (FAD/NAD(P)-binding oxidoreductase family protein)
- AO1
- DWF1 (cell elongation protein / DWARF1 / DIMINUTO (DIM))
- AT3G06690 (putative acyl-coenzyme A oxidase)
- GulLO4 (D-arabinono-1,4-lactone oxidase family protein)
- GulLO5 (D-arabinono-1,4-lactone oxidase family protein)
- AT1G26410 (FAD-binding Berberine family protein)
- MEE23 (FAD-binding Berberine family protein)
- CTF2A (FAD/NAD(P)-binding oxidoreductase family protein)
- AT1G30700 (FAD-binding Berberine family protein)
- CKX6 (cytokinin oxidase/dehydrogenase 6)
- ACX1 (acyl-CoA oxidase 1)

Genes annotated directly: enables, IBA (7):
- AT5G38710 (Methylenetetrahydrofolate reductase family protein)
- CRY3 (cryptochrome 3)
- ERD5 (Methylenetetrahydrofolate reductase family protein)
- MTHFR1 (methylenetetrahydrofolate reductase 1)
- MTHFR2 (methylenetetrahydrofolate reductase 2)
- PHR2 (photolyase/blue-light receptor 2)
- UVR3 (DNA photolyase family protein)

GO term: FAD binding
Binding to the oxidized form, FAD, of flavin-adenine dinucleotide, the coenzyme or the prosthetic group of various flavoprotein oxidoreductase enzymes.
Identifier: GO:0071949
Synonyms: oxidized flavin adenine dinucleotide binding; oxidized flavine-adenine dinucleotide binding
Parent terms: is a flavin adenine dinucleotide binding
